Organism: Homo sapiens
Source: Enrichr library DisGeNET
Set type: genes associated with a disease
Resource: https://www.disgenet.org

Genes (29):
- A4GALT (alpha 1,4-galactosyltransferase (P1PK blood group))
- AICDA (activation induced cytidine deaminase)
- ARID1A (AT-rich interaction domain 1A)
- BBC3 (BCL2 binding component 3)
- BCL6 (BCL6 transcription repressor)
- CCNF (cyclin F)
- CCT6B (chaperonin containing TCP1 subunit 6B)
- CD6 (CD6 molecule)
- FTCD (formimidoyltransferase cyclodeaminase)
- GNA13 (G protein subunit alpha 13)
- ID3 (inhibitor of DNA binding 3)
- LMLN (leishmanolysin like peptidase)
- MNT (MAX network transcriptional repressor)
- MSMB (microseminoprotein beta)
- MST1 (macrophage stimulating 1)
- MYC (MYC proto-oncogene, bHLH transcription factor)
- PBX1 (PBX homeobox 1)
- PC (pyruvate carboxylase)
- PDLIM7 (PDZ and LIM domain 7)
- PIK3R1 (phosphoinositide-3-kinase regulatory subunit 1)
- RBL2 (RB transcriptional corepressor like 2)
- RET (ret proto-oncogene)
- RHOA (ras homolog family member A)
- SALL3 (spalt like transcription factor 3)
- SMARCA4 (SWI/SNF related BAF chromatin remodeling complex subunit ATPase 4)
- SPAG9 (sperm associated antigen 9)
- TCF3 (transcription factor 3)
- TMPRSS13 (transmembrane serine protease 13)
- TP53 (tumor protein p53)

Gene list: African Burkitt's lymphoma
